GO0001932 regulation of protein phosphorylation
Mus musculus, miEAA, miRWalk GO mature

microRNAs (25):
mmu-miR-125b-5p, mmu-miR-24-3p, mmu-miR-1a-3p, mmu-miR-301b-3p, mmu-miR-26a-5p, mmu-miR-214-3p, mmu-miR-155-5p, mmu-miR-298-5p, mmu-miR-17-5p, mmu-mir-483, mmu-miR-7b-5p, mmu-miR-483-5p, mmu-miR-9-5p, mmu-miR-190a-5p, mmu-miR-149-5p, mmu-miR-340-5p, mmu-miR-124-3p, mmu-miR-15a-5p, mmu-miR-351-5p, mmu-miR-137-3p, mmu-miR-30e-5p, mmu-miR-362-5p, mmu-miR-34b-5p, mmu-miR-223-3p, mmu-let-7b-5p
